# SALL2 (spalt like transcription factor 2)

Organism: Homo sapiens
Source: ChEA3 tissue library, circulatory
Content: genes co-expressed with the factor in samples of this tissue

Co-expressed genes (300):
ADGRA2, PCDHGB7, MMP2, MLLT1, NATD1, LDB1, SLC35E2B, PLTP, MCU, DVL3, ZNF467, CRTAP, CNOT12, ABHD4, C1RL, LTBP3, ADGRL1, SULF1, CALHM2, RPS6KA2, NUCB1, RXRB, BGN, CTDSP2, CLIP3,
SYNPO, RP11-949J7.8, VPS39, MN1, BMP1, ZCCHC24, TRO, PCDHB7, BCL9, MAGED4, SUFU, SMO, ZBTB12, SSPOP, EPB41L1, EBF4, ZER1, WDTC1, KCND1, CTIF, ZNF219, RP11-903H12.5, ZNF362, DYRK1B, ZMYM3,
ZNF503, MAGED1, TIMP2, RTL6, RTL8B, CROT, TBC1D2B, WASF1, MFAP2, LTBP4, NID1, MAGEH1, PIP5K1C, WBP1L, MXD4, EHD2, FZD2, PSKH1, TNRC18, SNX19, MAN2B1, GAL3ST3, CTSF, TMEM253, FOXO4,
ZNF358, ULK1, CACFD1, NAXD, SLC25A6, MEGF8, ADAMTS10, IL11RA, MYCL, MARVELD1, HGSNAT, CABLES1, CIRBP, SLC39A7, CIC, EPHX1, GDPD5, SIX5, PIP4K2B, CCDC92, CHD3, USP21, PRKCSH, INO80B-WBP1, VWCE,
RAB13, DNAJC4, PDLIM1, LEPR, CRTC1, PTGS1, COL9A2, INPPL1, USP30, NOP53, NFIX, PHF2, RTN4RL1, EIF3F, AHCYL1, ZBTB22, NFE2L1, GRAMD1A, SERPINH1, PPM1M, SLC44A2, GPR146, CES2, SIDT2, TP53I11,
TMEM214, TMEM221, UBE2H, GTF2IP4, SLC22A17, MATN2, TMEM129, CD99L2, SEPTIN4, ASAP3, ZHX2, THRA, STAT6, FGFR1, AGPAT1, FAM234A, GDF3, BTBD2, PLXNB1, TCF7L1, MAP2K5, ATF6B, ARAP1, WBP1, TNFRSF1A,
MAGED2, RBP1, PPP1R9B, SERPINH1P1, RUSF1, MDK, ATN1, YPEL3, PKNOX2, ALAD, NT5DC1, RGP1, DLG4, ZNF629, ACKR4, HTRA1, MAGED4B, ZMIZ1, NYNRIN, TSPAN5, KCTD21, MGAT1, PLSCR4, BCAM, B3GNT9,
MICU1, OS9, SELENBP1, NFATC4, UBA7, H6PD, CH25H, DLL1, SKI, EFEMP2, ING4, EFNB3, HS6ST1P1, ZBTB4, AP2A2, ATG9A, FCGRT, ZNF862, CMBL, ZNF423, GCNT1, DNALI1, EPAS1, NREP, MAPK3,
KLHL22, MARK4, ZSWIM8, MEX3B, RTKN, ASS1P11, PLD3, THTPA, GATA3, DGCR2, BBS1, BMPER, BAHCC1, FHIP2B, RAB30, FIGNL2, CALCOCO1, CUL7, PLCD3, PLPPR2, LRP5, PCED1A, TM9SF4, BCL3, GNA12,
FOXP4, NCKAP5L, RAMP2, IFT27, MTMR9LP, TRIM8, ZBED3, CADM4, PRAG1, GLG1, ZFAND3, AQP5, HEBP1, NEK6, RPL28, APLNR, MEGF6, BAMBI, GJA4, TRIM62, SELENON, ANO8, RPL13P12, ROBO3, CDH11,
TMEM185A, RCOR2, TMTC2, CPXM1, C1orf226, GPR107, SNX33, NR2F2, SPPL2B, MLXIP, PARVA, PBX2, ZNF513, RPL29P3, ZNF223, ZSWIM5, CLSTN3, TNFRSF21, ACVR1, PHLDA3, TMEM94, WFS1, IVD, MAPK7, AHDC1,
ARHGAP35, PRR12, PLXNB2, RP11-307I14.2, ASS1, PTOV1, CLSTN1, TBC1D20, PACS2, ZMAT3, ASIC1, TMEM150A, LAPTM4A, RAET1G, MST1, PCDHGA3, CLEC3B, PCDHA3, PCDHB4, HNRNPUL2-BSCL2, BRD3, GPER1, BCL9L, MVB12A, SDC3
